Relations of Homo sapiens NUP98 in curated interaction databases, through Pathway Commons

NUP98 interacts with ACE2 (BioGRID) [PMID 36057605]; AGRN (BioGRID) [PMID 29872149]; ALK (IntAct) [PMID 14968112]; ANAPC10 (BioGRID) [PMID 27097363]; ANAPC4 (BioGRID) [PMID 27097363]; APC (IntAct/BioGRID) [PMID 20936779]; ARFGEF2 (BioGRID) [PMID 22863883]; ARHGEF19 (IntAct/BioGRID) [PMID 32203420]; ARL8A (BioGRID) [PMID 35844135]; ATF1 (BIND) [PMID 15806162]; ATF2 (BIND) [PMID 15546613]; B9D2 (IntAct/BioGRID) [PMID 26638075]; BCL3 (BIND) [PMID 15829968]; BICD2 (BioGRID) [PMID 35831314]; BIRC3 (BioGRID) [PMID 30948266]; BRD4 (BioGRID) [PMID 32416067]; CADPS (BioGRID) [PMID 33961781]; CANX (IntAct) [PMID 29568061]; CD40 (BioGRID) [PMID 33961781]; CD70 (IntAct/BioGRID) [PMID 28514442, 33961781]; CDC20 (BioGRID) [PMID 27097363]; CDC27 (BioGRID) [PMID 27097363]; CDC37 (IntAct/BioGRID) [PMID 25036637, 33961781]; CDC73 (BioGRID) [PMID 22863883]; CDK9 (BioGRID) [PMID 26209609].
NUP98 interacts with CFTR (IntAct) [PMID 36012204]; CHM (IntAct) [PMID 19615732]; CHMP4B (IntAct/BioGRID) [PMID 26496610]; CHUK (BIND) [PMID 15494311, 15808510]; CIT (BioGRID) [PMID 31586073]; CKAP4 (BioGRID) [PMID 34079125]; CLEC11A (BioGRID) [PMID 26186194]; CLIP1 (BioGRID) [PMID 35271311]; COMTD1 (BioGRID) [PMID 26186194, 33961781]; CREB1 (BIND) [PMID 15806162]; CREBBP (BIND/BioGRID/HPRD) [PMID 9858599, 15808510, 16651408]; CSNK2A1 (IntAct/BioGRID) [PMID 22113938]; CTNNB1 (BIND/BioGRID) [PMID 15592430, 15829968, 27684187]; CUL7 (BioGRID) [PMID 24711643]; DCPS (BioGRID) [PMID 29478914]; DERL1 (BioGRID) [PMID 34079125]; DICER1 (IntAct) [PMID 21858095]; DISC1 (IntAct/BioGRID) [PMID 29961565]; DOT1L (BioGRID) [PMID 35850772]; DTX2 (BioGRID) [PMID 35198878]; DUSP13A (BioGRID) [PMID 27880917]; DUSP13B (IntAct/BioGRID) [PMID 27880917]; DYNLT1 (BioGRID) [PMID 23840580]; DYRK1A (IntAct/BioGRID) [PMID 26949739]; DYRK2 (IntAct) [PMID 32707033].
NUP98 interacts with E2F1 (BIND) [PMID 11799067, 15574337]; E2F2 (BIND) [PMID 15574337]; E2F3 (BIND/IntAct) [PMID 15574337, 22157815]; E2F4 (BIND) [PMID 11799067, 15525513, 15782160]; ECT2 (BioGRID) [PMID 22990118]; EED (BioGRID) [PMID 24457600]; EIF5A (BioGRID) [PMID 35831314]; ELK1 (BIND) [PMID 15806162]; EMD (BioGRID) [PMID 34079125]; EMSY (BioGRID) [PMID 26841866]; EP300 (BIND/BioGRID/HPRD) [PMID 9858599, 15494311]; ERBB2 (BIND) [PMID 15380516]; ERCC3 (BIND) [PMID 15893730]; ESR1 (BIND) [PMID 15808510]; ESR2 (BioGRID) [PMID 29509190]; ESX1 (BIND) [PMID 15897875]; ETV6 (IntAct/BioGRID) [PMID 35140242]; EZH2 (BioGRID) [PMID 27634302]; FAF1 (BioGRID) [PMID 26389662, 28443643]; FAM136A (IntAct/BioGRID) [PMID 28514442, 33961781]; FBXO21 (IntAct) [PMID 26085330]; FBXO32 (BioGRID) [PMID 33462405]; FBXO6 (BioGRID) [PMID 22268729]; FOXI2 (IntAct/BioGRID) [PMID 25609649]; FOXL1 (IntAct/BioGRID) [PMID 25609649].
NUP98 interacts with FOXQ1 (IntAct/BioGRID) [PMID 25609649]; FZR1 (BioGRID) [PMID 27097363]; G3BP1 (BioGRID) [PMID 26777405]; GLE1 (BioGRID) [PMID 29395067]; GTF2B (BIND) [PMID 15897875]; GTF2H5 (IntAct/BioGRID) [PMID 26496610]; H2BC9 (IntAct/BioGRID) [PMID 30021884]; H3-4 (BIND/IntAct/BioGRID) [PMID 15494311, 30021884]; H4C1 (BioGRID) [PMID 30804502]; H4C11 (BioGRID) [PMID 30804502]; H4C12 (BioGRID) [PMID 30804502]; H4C13 (BioGRID) [PMID 30804502]; H4C14 (BioGRID) [PMID 30804502]; H4C15 (BioGRID) [PMID 30804502]; H4C16 (BioGRID) [PMID 30804502]; H4C2 (BioGRID) [PMID 30804502]; H4C3 (BioGRID) [PMID 30804502]; H4C4 (BioGRID) [PMID 30804502]; H4C5 (BioGRID) [PMID 30804502]; H4C6 (BioGRID) [PMID 30804502]; H4C8 (BioGRID) [PMID 30804502]; H4C9 (BioGRID) [PMID 30804502]; HAPSTR1 (BioGRID) [PMID 33660365]; HDAC1 (BioGRID) [PMID 16651408]; HDAC11 (IntAct/BioGRID) [PMID 23752268].
NUP98 interacts with HDAC3 (BIND) [PMID 15494311, 15829968]; HDAC8 (IntAct/BioGRID) [PMID 23752268]; HNF4A (BIND) [PMID 14988562]; HNRNPUL1 (IntAct/DIP/BioGRID) [PMID 17267598, 19745842]; HSD17B11 (BioGRID) [PMID 34079125]; HSD3B7 (BioGRID) [PMID 34079125]; HSPA1A (BioGRID) [PMID 32687490]; HSPA1B (BioGRID) [PMID 32687490]; HSPA7 (BioGRID) [PMID 32687490]; HULC (BioGRID) [PMID 32572027]; IFI16 (BioGRID) [PMID 25693804]; IFI35 (BIND) [PMID 15380516]; IKBKB (BIND) [PMID 15494311]; IPO5 (HPRD) [PMID 9114010]; JUN (BIND) [PMID 15546613, 15806162]; KAT5 (BIND) [PMID 15829968]; KIF14 (BioGRID) [PMID 31586073]; KIF20A (BioGRID) [PMID 31586073]; KLF2 (BIND) [PMID 15735666]; KPNB1 (IntAct/BioGRID/HPRD) [PMID 9144189, 9275187, 25562883, 26344197, 26496610, 33097660]; LGALS9 (BioGRID) [PMID 31995728]; LIMK1 (IntAct/BioGRID) [PMID 32707033]; LMBR1L (BioGRID) [PMID 31073040]; LMNA (IntAct/BioGRID) [PMID 22412018, 24927568, 29568061, 32344865, 34079125]; LMNB1 (BioGRID) [PMID 34079125].
NUP98 interacts with LRRC59 (BioGRID) [PMID 34079125]; LRRK2 (IntAct) [PMID 31046837]; MAD2L1 (BioGRID) [PMID 27097363]; MAP3K1 (BIND) [PMID 15829968]; MAPK8 (IntAct/BioGRID) [PMID 25852190]; MAPRE1 (BioGRID) [PMID 35271311]; MBD1 (BIND) [PMID 14633992]; MBD2 (BIND) [PMID 14633992]; MBD3 (BIND) [PMID 14633992]; MECP2 (BIND) [PMID 14633992]; MED1 (BIND) [PMID 15989967]; MEN1 (BioGRID) [PMID 35850772]; MOB1A (IntAct/BioGRID) [PMID 17353931]; MYC (BIND/IntAct) [PMID 15856024, 21150319]; MYCN (BIND) [PMID 15660126]; MYO9A (IntAct/BioGRID) [PMID 32203420]; NAA40 (BioGRID) [PMID 33916271]; NCBP2 (IntAct/BioGRID) [PMID 26496610, 32960270]; NCOA3 (BIND) [PMID 15808510]; NCOR1 (BIND) [PMID 15829968]; NCOR2 (BIND) [PMID 15494311]; NEK4 (IntAct/BioGRID) [PMID 25798074]; NFKB1 (BIND) [PMID 15494311, 15829968]; NKX2-1 (BioGRID) [PMID 28192407]; NPM1 (IntAct/BioGRID) [PMID 14968112].
NUP98 interacts with NR2C2 (BioGRID) [PMID 30463901]; NUDT21 (IntAct/BioGRID) [PMID 26496610]; NUMA1 (DIP/BioGRID) [PMID 17172455, 35271311]; NUP107 (IntAct/BioGRID/HPRD) [PMID 11564755, 17360435, 20676042, 24927568, 24981860, 26344197 and 3 more]; NUP133 (IntAct/BioGRID/HPRD) [PMID 11564755, 24927568, 24981860, 33961781, 35271311, 35831314]; NUP153 (IntAct/BioGRID) [PMID 26496610, 35831314]; NUP155 (BioGRID) [PMID 29899397, 34079125]; NUP160 (BioGRID/HPRD) [PMID 11564755, 24927568, 35831314]; NUP205 (BioGRID) [PMID 35831314]; NUP214 (BioGRID) [PMID 35271311]; NUP35 (BioGRID) [PMID 24927568, 32344865]; NUP37 (IntAct/BioGRID) [PMID 24981860, 35831314]; NUP43 (IntAct/BioGRID) [PMID 24927568, 24981860, 26186194, 26912792, 28514442, 32344865 and 2 more]; NUP50 (BioGRID) [PMID 34079125]; NUP54 (BioGRID) [PMID 26344197]; NUP58 (IntAct/BioGRID) [PMID 26496610]; NUP62 (BioGRID/HPRD) [PMID 8707840, 35831314]; NUP85 (BioGRID) [PMID 24927568, 24981860, 26344197, 35271311, 35831314]; NUP88 (IntAct/BioGRID/HPRD) [PMID 12589057, 22480613, 28514442, 33961781, 35831314]; NUP93 (BioGRID) [PMID 35831314]; NUPR1 (BioGRID) [PMID 32780723]; NUTF2 (BioGRID) [PMID 35831314]; NXF1 (IntAct/DIP/BioGRID/HPRD) [PMID 10668806, 11073998, 11551912, 16314397, 17267598, 22334672 and 2 more]; NXT1 (DIP) [PMID 17267598]; OBSL1 (BioGRID) [PMID 24711643].
NUP98 interacts with OCIAD1 (BioGRID) [PMID 33961781]; ORC2 (BIND) [PMID 15910003]; OTULINL (BioGRID) [PMID 31056421]; PAF1 (BioGRID) [PMID 22863883]; PARP11 (BioGRID) [PMID 17353931]; PCNA (IntAct) [PMID 26030842]; PHLPP1 (BioGRID) [PMID 33397691]; PIAS2 (BIND) [PMID 15580267]; PIM2 (IntAct/BioGRID) [PMID 26496610]; PIN1 (BioGRID) [PMID 27097363]; PLEKHA4 (BioGRID) [PMID 31091453]; PNKD (IntAct/BioGRID) [PMID 26186194, 28514442]; POLR2A (BIND) [PMID 15565158, 15808510, 15829968, 15899964]; PRC1 (BioGRID) [PMID 31586073]; PRKN (BioGRID) [PMID 35256949, 35509820]; PTPMT1 (BioGRID) [PMID 28675297]; PTPN1 (BioGRID) [PMID 32877691]; PTTG1 (BioGRID) [PMID 16479161]; QRICH2 (IntAct/BioGRID) [PMID 17353931]; RAE1 (IntAct/DIP/BioGRID/HPRD) [PMID 10209021, 15851029, 17172455, 17267598, 18832153, 19615732 and 12 more]; RAN (BioGRID) [PMID 35271311]; RANBP1 (BioGRID) [PMID 35271311]; RANBP2 (BioGRID) [PMID 35831314]; RAPGEF3 (BioGRID) [PMID 20547757]; RARA (BioGRID) [PMID 14968112].
NUP98 interacts with RB1 (BIND) [PMID 15716956]; RBL2 (BIND) [PMID 15525513]; RCC1 (HPRD) [PMID 10875935]; RCHY1 (BioGRID) [PMID 34091597]; REEP5 (BioGRID) [PMID 34079125]; RELA (BIND) [PMID 15494311, 15652748, 15660126]; RGPD1 (BioGRID) [PMID 33961781]; RGPD2 (BioGRID) [PMID 33961781]; RIGI (BioGRID) [PMID 32513696]; RNF113A (BioGRID) [PMID 35819319]; RNF166 (BioGRID) [PMID 26186194]; RNF43 (BioGRID) [PMID 35676246]; RPS6KL1 (IntAct/BioGRID) [PMID 32707033]; RRP1B (IntAct) [PMID 20926688]; RUFY1 (BioGRID) [PMID 36282215]; RUVBL1 (BIND) [PMID 15829968]; RUVBL2 (BIND) [PMID 15829968]; SEC13 (IntAct/BioGRID/HPRD) [PMID 14517296, 24981860, 26186194, 28514442, 33961781, 35271311 and 1 more]; SEC61B (BioGRID) [PMID 32788342, 34079125]; SEC62 (BioGRID) [PMID 34079125]; SEH1L (IntAct/BioGRID) [PMID 26344197, 26496610, 35831314]; SERPINB13 (BIND) [PMID 15829968]; SIRT6 (BioGRID) [PMID 34244565]; SIRT7 (BioGRID) [PMID 22586326]; SLFN11 (BioGRID) [PMID 33536335].
NUP98 interacts with SMC1A (DIP) [PMID 18832153]; SMC3 (DIP) [PMID 18832153]; SP1 (BIND) [PMID 11988536]; SPAST (IntAct/BioGRID) [PMID 28514442, 33961781]; SRF (BIND) [PMID 15806162]; SRP54 (BioGRID) [PMID 35831314]; SSR1 (BioGRID) [PMID 34079125]; STIM1 (BioGRID) [PMID 34079125]; STIP1 (BioGRID) [PMID 33239621]; SYNE3 (BioGRID) [PMID 34079125]; TAB2 (BIND) [PMID 15829968]; TACSTD2 (BioGRID) [PMID 33961781]; TAF1 (BIND) [PMID 15899964, 15988478]; TBK1 (BioGRID) [PMID 37506885]; TBX5 (BioGRID) [PMID 35182466]; TGFB1 (BioGRID) [PMID 27684187]; TIPARP (BioGRID) [PMID 35439318]; TMPO (BioGRID) [PMID 34079125]; TMT1A (BioGRID) [PMID 34079125]; TNIK (IntAct) [PMID 31413325]; TNPO1 (BioGRID/HPRD) [PMID 9144189, 10875935, 26344197]; TNPO2 (BioGRID) [PMID 10875935]; TOMM20 (IntAct/BioGRID) [PMID 29568061]; TPR (BioGRID/HPRD) [PMID 11248057, 12802065, 35831314]; TPST2 (BioGRID) [PMID 33961781].
NUP98 interacts with TRIM25 (BioGRID) [PMID 29117863]; TRIM67 (BioGRID) [PMID 36215168]; TTC9 (IntAct/BioGRID) [PMID 30021884]; TWF1 (BioGRID) [PMID 35831314]; UBE2D1 (BIND) [PMID 15494311]; UBE2I (IntAct/BioGRID) [PMID 26496610]; UNK (BioGRID) [PMID 25737280]; USP53 (BioGRID) [PMID 35654790]; USP7 (IntAct/BioGRID) [PMID 19615732]; UXS1 (IntAct/BioGRID) [PMID 28514442, 33961781]; VASN (IntAct/BioGRID) [PMID 28514442]; VIRMA (BioGRID) [PMID 29507755]; WDR5 (BioGRID) [PMID 33022573]; XPO1 (BioGRID) [PMID 35271311]; XPO5 (BioGRID) [PMID 26344197]; XPO7 (BioGRID) [PMID 35831314]; XPOT (BioGRID) [PMID 35831314]; XRCC5 (BIND) [PMID 15910003]; YWHAE (BIND) [PMID 15494311]; ZBTB17 (BIND) [PMID 15856024]; ZBTB33 (BIND) [PMID 15543138]; ZRANB1 (BioGRID) [PMID 35944360].
NUP98 is in a complex with NUP107 (CORUM) [PMID 11564755, 15146057]; NUP133 (CORUM) [PMID 11564755, 15146057]; NUP160 (CORUM) [PMID 11564755, 15146057]; NUP37 (CORUM) [PMID 15146057]; NUP43 (CORUM) [PMID 15146057]; NUP85 (CORUM) [PMID 15146057]; SEC13 (CORUM) [PMID 15146057]; SEH1L (CORUM) [PMID 15146057].